Organism: Mus musculus
Source: Alliance of Genome Resources disease annotations
Evidence codes: IEA electronic annotation; TAS traceable author statement

Associated genes (75):
- Ace (angiotensin I converting enzyme): implicated via orthology, IEA based on Ace (Rno)
- Acp5 (acid phosphatase 5, tartrate resistant): marker via orthology, IEA based on Acp5 (Rno)
- Ager (advanced glycosylation end product-specific receptor): marker via orthology, IEA based on Ager (Rno)
- Ar (androgen receptor): implicated via orthology, IEA based on AR (Hsa), Ar (Rno)
- Atp6v1h (ATPase, H+ transporting, lysosomal V1 subunit H): implicated via orthology, IEA based on atp6v1h (Dre)
- Bax (BCL2-associated X protein): marker via orthology, IEA based on Bax (Rno)
- Bcl2 (B cell leukemia/lymphoma 2): marker via orthology, IEA based on Bcl2 (Rno)
- Bglap (bone gamma carboxyglutamate protein): marker via orthology, IEA based on BGLAP (Hsa), Bglap (Rno) | implicated via orthology, IEA based on BGLAP (Hsa); IEA based on Bglap (Rno)
- Bglap2 (bone gamma-carboxyglutamate protein 2): marker via orthology, IEA based on BGLAP (Hsa), Bglap (Rno) | implicated via orthology, IEA based on BGLAP (Hsa); IEA based on Bglap (Rno)
- Bglap3 (bone gamma-carboxyglutamate protein 3): marker via orthology, IEA based on BGLAP (Hsa), Bglap (Rno) | implicated via orthology, IEA based on BGLAP (Hsa); IEA based on Bglap (Rno)
- Bmp15 (bone morphogenetic protein 15): implicated via orthology, IEA based on BMP15 (Hsa)
- Bmp2 (bone morphogenetic protein 2): marker via orthology, IEA based on Bmp2 (Rno) | implicated via orthology, IEA based on BMP2 (Hsa)
- Calcr (calcitonin receptor): implicated via orthology, IEA based on CALCR (Hsa)
- Cftr (CF transmembrane conductance regulator): implicated via orthology, IEA based on CFTR (Hsa)
- Ciita (class II transactivator): implicated, TAS (Ciita<tm1Wrth>) PMID:24038328 | implicated via orthology, IEA based on CIITA (Hsa)
- Col1a1 (collagen, type I, alpha 1): implicated via orthology, IEA based on COL1A1 (Hsa)
- Col1a2 (collagen, type I, alpha 2): implicated via orthology, IEA based on COL1A2 (Hsa)
- Copb2 (COPI coat complex subunit beta 2): implicated via orthology, IEA based on COPB2 (Hsa)
- Cxcr4 (C-X-C motif chemokine receptor 4): implicated via orthology, IEA based on CXCR4 (Hsa)
- Cyp17a1 (cytochrome P450, family 17, subfamily a, polypeptide 1): implicated via orthology, IEA based on CYP17A1 (Hsa)
- Cyp19a1 (cytochrome P450, family 19, subfamily a, polypeptide 1): implicated via orthology, IEA based on CYP19A1 (Hsa)
- Dspp (dentin sialophosphoprotein): marker via orthology, IEA based on Dspp (Rno)
- Esr1 (estrogen receptor 1 (alpha)): implicated via orthology, IEA based on ESR1 (Hsa) | marker via orthology, IEA based on ESR1 (Hsa), Esr1 (Rno)
- Esr2 (estrogen receptor 2 (beta)): implicated via orthology, IEA based on ESR2 (Hsa) | marker via orthology, IEA based on Esr2 (Rno)
- Fgf23 (fibroblast growth factor 23): marker via orthology, IEA based on FGF23 (Hsa)
- Foxl1 (forkhead box L1): implicated via orthology, IEA based on foxl1 (Dre)
- Gc (vitamin D binding protein): implicated via orthology, IEA based on GC (Hsa)
- Gh (growth hormone): marker via orthology, IEA based on Gh1 (Rno)
- Ghr (growth hormone receptor): marker via orthology, IEA based on Ghr (Rno)
- Golm1 (golgi membrane protein 1): marker via orthology, IEA based on GOLM1 (Hsa)
- Gsr (glutathione reductase): marker via orthology, IEA based on GSR (Hsa)
- Gstp1 (glutathione S-transferase, pi 1): implicated via orthology, IEA based on GSTP1 (Hsa)
- Gstp2 (glutathione S-transferase, pi 2): implicated via orthology, IEA based on GSTP1 (Hsa)
- Gstp3 (glutathione S-transferase pi 3): implicated via orthology, IEA based on GSTP1 (Hsa)
- Hif1a (hypoxia inducible factor 1, alpha subunit): implicated via orthology, IEA based on Hif1a (Rno)
- Id4 (inhibitor of DNA binding 4): implicated, TAS (Id4<tm1Fsky>) PMID:20628571
- Ifngr1 (interferon gamma receptor 1): implicated, TAS (Ifngr1<tm1Agt>) PMID:21308779
- Igf1 (insulin-like growth factor 1): marker via orthology, IEA based on IGF1 (Hsa), Igf1 (Rno)
- Igf1r (insulin-like growth factor I receptor): implicated via orthology, IEA based on IGF1R (Hsa)
- Igf2 (insulin-like growth factor 2): implicated via orthology, IEA based on IGF2 (Hsa), Igf2 (Rno)
- Igfbp3 (insulin-like growth factor binding protein 3): marker via orthology, IEA based on IGFBP3 (Hsa)
- Il1a (interleukin 1 alpha): implicated via orthology, IEA based on IL1A (Hsa)
- Il1b (interleukin 1 beta): implicated via orthology, IEA based on Il1b (Rno)
- Il1rn (interleukin 1 receptor antagonist): implicated via orthology, IEA based on IL1RN (Hsa)
- Irak3 (interleukin-1 receptor-associated kinase 3): implicated, TAS (Irak3<tm1Flv>) PMID:15809356
- Irs1 (insulin receptor substrate 1): marker via orthology, IEA based on Irs1 (Rno)
- Irs2 (insulin receptor substrate 2): marker via orthology, IEA based on Irs2 (Rno)
- Lep (leptin): implicated via orthology, IEA based on LEP (Hsa), Lep (Rno)
- Lepr (leptin receptor): implicated via orthology, IEA based on LEPR (Hsa)
- Lrp5 (low density lipoprotein receptor-related protein 5): marker via orthology, IEA based on Lrp5 (Rno) | implicated via orthology, IEA based on LRP5 (Hsa), lrp5 (Dre)
- Ly6a (lymphocyte antigen 6 family member A): implicated, TAS (Ly6a<tm1Pmf>) PMID:12732718
- Mapk14 (mitogen-activated protein kinase 14): implicated via orthology, IEA based on Mapk14 (Rno)
- Mill1 (MHC I like leukocyte 1): implicated via orthology, IEA based on Mill1 (Rno)
- Mmp9 (matrix metallopeptidase 9): marker via orthology, IEA based on MMP9 (Hsa)
- Myc (Myc proto-oncogene, bHLH transcription factor): implicated via orthology, IEA based on Myc (Rno)
- Nfatc1 (nuclear factor of activated T cells, cytoplasmic, calcineurin dependent 1): marker via orthology, IEA based on Nfatc1 (Rno)
- Nrip1 (nuclear receptor interacting protein 1): implicated via orthology, IEA based on NRIP1 (Hsa)
- Pcna (proliferating cell nuclear antigen): marker via orthology, IEA based on Pcna (Rno)
- Pdlim4 (PDZ and LIM domain 4): implicated via orthology, IEA based on PDLIM4 (Hsa)
- Pls3 (plastin 3 (T-isoform)): implicated, TAS (Pls3<em2Bult>) PMID:37751738
- Ptger4 (prostaglandin E receptor 4 (subtype EP4)): implicated via orthology, IEA based on Ptger4 (Rno)
- Pth (parathyroid hormone): marker via orthology, IEA based on Pth (Rno)
- Ptk2b (PTK2 protein tyrosine kinase 2 beta): implicated via orthology, IEA based on Ptk2b (Rno)
- Runx2 (runt related transcription factor 2): marker via orthology, IEA based on Runx2 (Rno)
- Sirt1 (sirtuin 1): implicated via orthology, IEA based on Sirt1 (Rno)
- Slc10a7 (solute carrier family 10 (sodium/bile acid cotransporter family), member 7): implicated via orthology, IEA based on RCH1 (Sce)
- Slc6a14 (solute carrier family 6 (neurotransmitter transporter), member 14): implicated via orthology, IEA based on SLC6A14 (Hsa)
- Sod2 (superoxide dismutase 2, mitochondrial): implicated via orthology, IEA based on SOD2 (Hsa)
- Terc (telomerase RNA component): implicated, TAS (Terc<tm1Rdp>) PMID:24626990
- Tgfb1 (transforming growth factor, beta 1): marker via orthology, IEA based on Tgfb1 (Rno)
- Tnfrsf11a (tumor necrosis factor receptor superfamily, member 11a, NFKB activator): implicated via orthology, IEA based on TNFRSF11A (Hsa)
- Tnfrsf11b (tumor necrosis factor receptor superfamily, member 11b (osteoprotegerin)): implicated, TAS (Tnfrsf11b<tm1Khs>) PMID:9647741 | marker via orthology, IEA based on Tnfrsf11b (Rno)
- Tnfrsf1b (tumor necrosis factor receptor superfamily, member 1b): implicated via orthology, IEA based on TNFRSF1B (Hsa)
- Tnfsf11 (tumor necrosis factor (ligand) superfamily, member 11): implicated, TAS (Tg(APCS-Tnfsf11*)#aKhs) PMID:12434161 | implicated via orthology, IEA based on TNFSF11 (Hsa)
- Vdr (vitamin D (1,25-dihydroxyvitamin D3) receptor): implicated, TAS (Vdr<tm1Ska>) PMID:10746634 | implicated via orthology, IEA based on VDR (Hsa)

Further genes annotated to more specific terms (7):
- Slc34a1 (solute carrier family 34 (sodium phosphate), member 1)
- Nherf2 (NHERF family PDZ scaffold protein 2)
- Nherf1 (NHERF family PDZ scaffold protein 1)
- Pdzk1 (PDZ domain containing 1)
- Nherf4 (NHERF family PDZ scaffold protein 4)
- Mmp14 (matrix metallopeptidase 14 (membrane-inserted))
- Mtnr1a (melatonin receptor 1A)

Disease: osteoporosis
A bone resorption disease characterized by decreased density of normally mineralized bone which results in the thinning of bone tissue and decreased mechanical strength.
Identifier: DOID:11476
Synonyms: age-related bone loss; age-related bone losses; age-related osteoporoses; age related osteoporosis; involutional osteoporosis; Osteoporoses
Parent terms: is a bone resorption disease; is a Metabolic Bone Diseases; is a Diseases of the Aged
Child terms with annotated genes: glucocorticoid-induced osteoporosis (1); hypophosphatemic nephrolithiasis/osteoporosis (5); Winchester syndrome (1); idiopathic juvenile osteoporosis (2)
